# GOMF_CHROMO_SHADOW_DOMAIN_BINDING

Organism: Mus musculus
Source: MSigDB 2026.2.Mm, GO molecular function

chromo shadow domain binding

Members (7):
- Chaf1a (chromatin assembly factor 1, subunit A)
- Sp100 (nuclear antigen Sp100)
- Csprs (component of Sp100-rs)
- Trim28 (tripartite motif-containing 28)
- Nipbl (NIPBL cohesin loading factor)
- Lbr (lamin B receptor)
- Atrx (ATRX, chromatin remodeler)

Exact source: GO:0070087
